cortical cytoskeleton
Bos taurus, Gene Ontology annotations

The portion of the cytoskeleton that lies just beneath the plasma membrane.

Identifier: GO:0030863
Parent terms: is a cytoskeleton; part of cell cortex
Child terms with annotated genes: cortical actin cytoskeleton (42); cortical microtubule cytoskeleton (1); cytoskeleton of presynaptic active zone (1)
Aspect: cellular component
Evidence codes: IBA biological aspect of ancestor; IEA electronic annotation

Genes annotated directly: is active in, IBA (7):
EPB41L2, EPB41, CAPZA2, ARPC5, ARPC5L, CNTNAP2, CAPZA1

Genes annotated directly: located in, IEA (9):
- ACTB (actin beta)
- CAPZB (capping actin protein of muscle Z-line subunit beta)
- DLG4 (discs large MAGUK scaffold protein 4)
- DMTN (dematin actin binding protein)
- SELE (selectin E)
- SLC4A1 (solute carrier family 4 member 1)
- SPTA1 (spectrin alpha, erythrocytic 1)
- SPTBN1 (spectrin beta, non-erythrocytic 1)
- TMOD1 (tropomodulin 1)

Further genes annotated to more specific terms (41):
- IQGAP1 (IQ motif containing GTPase activating protein 1)
- TMC2 (transmembrane channel like 2)
- PJVK (pejvakin)
- FLOT1 (flotillin 1)
- PLS1 (plastin 1)
- SPTAN1 (spectrin alpha, non-erythrocytic 1)
- CDH1 (cadherin 1)
- SPTBN4 (spectrin beta, non-erythrocytic 4)
- MYO1A (myosin IA)
- COTL1 (coactosin like F-actin binding protein 1)
- PPP1R9B (protein phosphatase 1 regulatory subunit 9B)
- ACTN1 (actinin alpha 1)
- LANCL2 (LanC like glutathione S-transferase 2)
- ACTN3 (actinin alpha 3)
- GMFB (glia maturation factor beta)
- PLEKHH2 (pleckstrin homology, MyTH4 and FERM domain containing H2)
- MYH9 (myosin heavy chain 9)
- SHROOM2 (shroom family member 2)
- MYRIP (myosin VIIA and Rab interacting protein)
- NF2 (NF2, moesin-ezrin-radixin like (MERLIN) tumor suppressor)
- ACTN4 (actinin alpha 4)
- KRT19 (keratin 19)
- SPTB (spectrin beta, erythrocytic)
- GMFG (glia maturation factor gamma)
- DSTN (destrin, actin depolymerizing factor)
- WDR1 (WD repeat domain 1)
- PCLO (piccolo presynaptic cytomatrix protein)
- GSN (gelsolin)
- MTSS2 (MTSS I-BAR domain containing 2)
- RTKN (rhotekin)
- DBNL (drebrin like)
- SLC2A1 (solute carrier family 2 member 1)
- PRKCB (protein kinase C beta)
- MAPRE1 (microtubule associated protein RP/EB family member 1)
- DLC1 (DLC1 Rho GTPase activating protein)
- MISP (mitotic spindle positioning)
- CORO1A (coronin 1A)
- ACTN2 (actinin alpha 2)
- SHROOM4 (shroom family member 4)
- SPTBN2 (spectrin beta, non-erythrocytic 2)
- LLGL1 (LLGL scribble cell polarity complex component 1)
